Organism: Homo sapiens
Source: miEAA, miRPathDB GO Biological process mature

microRNAs (1):
- hsa-miR-7854-3p

microRNA set: peptidyl-proline hydroxylation
